Organism: Homo sapiens
Source: Enrichr library Rummagene signatures
Set type: gene sets mined from supplementary tables of open-access papers
Resource: https://rummagene.com/

Labelled down (431):
A1BG, AAMDC, ACTB, ACTG1, AGPAT2, AIF1, ALCAM, ALDH1A1, ALOX5AP, ANKS1B, ANPEP, ARHGAP25, ARHGDIB, ATOX1, ATP2A3, ATP5F1E, ATP5F1EP2, ATP5MC2, ATP5ME, ATP5MJ, ATP5PD, ATP5PF, ATP6V0B, ATP8B4, AURKAIP1,
B3GAT2, B3GAT3, BAALC, BASP1, BATF, BBLN, BCL2, BCL2L2, BCL7C, BEX1, BEX2, BEX3, BLCAP, BLOC1S3, BRICD5, BRK1, BSCL2, BST2, BTG1, C1QTNF4, CALHM6, CAMTA1, CAPN12, CASP1, CAVIN1,
CCDC167, CCDC73, CCND2, CD300A, CD300LF, CD34, CD37, CD52, CD7, CD74, CD79B, CDIP1, CDK2AP2, CDKN2D, CEBPA, CEBPB, CEBPD, CERK, CHCHD10, CHCHD7, CHST13, CHST14, CITED4, CKB, CLEC11A,
CLEC12A, CLSTN1, CLU, CMC4, CMTM3, CMTM7, COA3, COMMD6, COPRS, COPS9, COX14, COX17, COX6C, CPA3, CPXM1, CRABP1, CRIP1, CRYGD, CSF3R, CTSG, CXCR4, DBN1, DDAH2, DDT, DDTL,
DEPTOR, DHRS9, DIPK1B, DNAJB2, DNLZ, DNMT3A, DOC2A, DPM3, DPYSL2, DUSP1, DUSP10, DUSP23, EAF2, EEF1AKMT1, EEF1D, EGFL7, ELANE, EMC6, EPX, ETV6, EVA1B, EVI2B, FAM174C, FBLN1, FIZ1,
FKBP2, FLI1, FNBP1, FOS, FOSB, FXYD5, GABARAP, GADD45B, GAMT, GAPT, GATA2, GFI1, GGCT, GGCX, GMFG, GNG11, GPATCH4, GPX7, GSN, GSTM1, GSTM5, GSTP1, GTF3C6, GYPA, GYPB,
GYPE, H2AX, H2BC13, HAVCR2, HCST, HFE, HIGD2A, HIGD2B, HINT1, HMGN2, HMGN3, HOXA10, HOXA9, HPCAL1, HPGDS, HRAS, HSCB, HSH2D, HSPA1A, HSPB1, HYAL3, IFI27, IFI27L1, IFI27L2, IFITM2,
IFITM3, IGFBP2, IGLL1, IGLL5, IMPA2, INPP5A, IRF5, ISG15, ITGA5, ITGAL, JAK3, JTB, JUND, KCNAB2, KCNE3, KDELR1, KRTCAP2, LAGE3, LAIR1, LAIR2, LAMTOR4, LAT2, LCORL, LGALS1, LITAF,
LMO4, LOXL3, LPCAT1, LPXN, LRMDA, LSM3, LSM4, LSM5, LSP1, LST1, LTB, LY6E, LY86, MACROH2A1, MANF, MAP4K1, MARCKS, MARCKSL1, MDK, MED18, MEIS1, METTL26, MFAP2, MFAP4, MFSD12,
MKI67, MLLT1, MLLT11, MNDA, MPIG6B, MPO, MRPL47, MRPL57, MS4A3, MT1X, MT2A, MTRES1, MYO1F, MZB1, MZT2A, MZT2B, NAA38, NAT14, NDRG1, NDUFA2, NDUFA3, NDUFAF8, NDUFB1, NDUFC1, NECTIN2,
NEK6, NENF, NFATC1, NFKBIA, NKG7, NMB, NOG, NOPCHAP1, NPDC1, NPW, NRGN, NRM, PARL, PARVG, PAXX, PDE6G, PDF, PECAM1, PET100, PFDN2, PHKG1, PIN4, PLEKHO1, PPIB, PRAM1,
PRG2, PROM1, PRRC2B, PRSS57, PRTN3, PSENEN, PSMB9, PTAFR, PTCD1, PTGDR2, PTMS, PTPRCAP, PTTG1, PTTG2, PTTG3P, PWWP2B, PYCARD, PYHIN1, QSOX1, RAB32, RAB3D, RABAC1, RAMP1, RARA, RASGRP2,
RASSF2, RBM14, RBM14-RBM4, RCSD1, RFLNB, RMI2, RNASE2, RNASE3, RNASEK, RPL11, RPL12, RPL13, RPL13A, RPL17, RPL21, RPL22, RPL26, RPL26L1, RPL27A, RPL34, RPL36A, RPL36AL, RPL37, RPL38, RPL39,
RPL9, RPLP2, RPP25, RPS19, RPS20, RPS24, RPS25, RPS6, RRBP1, RTL8A, RTL8B, RTL8C, RUNX3, S100A11, SAC3D1, SASH3, SAT2, SCAND1, SCHIP1, SEC61B, SEC61G, SELL, SEMA4A, SERPINB1, SERPING1,
SH2D3C, SH3BGRL3, SH3BP1, SIGIRR, SIRPA, SKA2, SLC1A4, SLC2A5, SLC39A4, SLC45A3, SLC75A1, SMCO4, SMIM24, SMIM3, SNRNP35, SNRPA, SNRPF, SOCS1, SOX4, SPINK2, SPNS3, SRGN, SRP14, SS18L2, SSR4,
STAC3, STMN1, STX8, SUSD3, SVOPL, TAPBP, TBC1D10C, TCEA2, TCEAL3, TCEAL5, TIE1, TIMP2, TIPE1, TIPE2, TLNRD1, TMA7, TMA7B, TMEM134, TMEM205, TMEM219, TMEM256, TMEM91, TMSB10, TNFSF13, TNNI2,
TPM4, TRAPPC5, TRIR, TSC22D3, TSPAN3, TTLL1, TTYH3, TXNDC17, U2AF1L4, UBA52, UBALD2, UBE2C, UPK3BL1, UQCRB, VAMP2, VAMP5, VAMP8, VHL, VIM, WAS, WDR54, WDR83OS, XBP1, XTBD1, YPEL3,
ZNF358, ZNF444, ZNF579, ZNF580, ZNF593, ZNF688

Gene set: PMC6787028-41467 2019 12518 MOESM10 ESM.xlsx-Erythroid Gene Sets-BFU-CFU DOWN
Study: PMC6787028
